# positive regulation of leukocyte apoptotic process

Organism: Homo sapiens
Source: Harmonizome dataset GO Biological Process Annotations 2023
Set type: biological process
Association: gene-biological process associations from curated gene annotations
Measurement: association by literature curation

Any process that activates or increases the frequency, rate or extent of leukocyte apoptotic process. (Gene Ontology, GO_2000108)

Genes (10):
- ANXA1 (annexin A1)
- CDKN2A (cyclin dependent kinase inhibitor 2A)
- HCAR2 (hydroxycarboxylic acid receptor 2)
- LGALS9 (galectin 9)
- LYN (LYN proto-oncogene, Src family tyrosine kinase)
- MEF2C (myocyte enhancer factor 2C)
- PIK3CB (phosphatidylinositol-4,5-bisphosphate 3-kinase catalytic subunit beta)
- PIK3CD (phosphatidylinositol-4,5-bisphosphate 3-kinase catalytic subunit delta)
- RAPGEF2 (Rap guanine nucleotide exchange factor 2)
- SIRT1 (sirtuin 1)

Link: http://amigo.geneontology.org/amigo/term/GO_2000108
